CAF-1 complex
Xenopus laevis, Gene Ontology annotations

A conserved heterotrimeric protein complex that promotes histone H3 and H4 deposition onto newly synthesized DNA during replication or DNA repair; specifically facilitates replication-dependent nucleosome assembly with the major histone H3 (H3.1). In many species the CAF-1 subunits are designated p150, p60, and p48.

Identifier: GO:0033186
Synonyms: chromatin assembly factor 1 complex
Parent terms: is a protein-containing complex
Aspect: cellular component
Evidence codes: ISS sequence or structural similarity

Genes annotated directly: part of, ISS (4):
- chaf1a.L (chromatin assembly factor 1 subunit A L homeolog)
- chaf1a.S (chromatin assembly factor 1 subunit A S homeolog)
- rbbp4.L (retinoblastoma binding protein 4 L homeolog)
- rbbp4.S (retinoblastoma binding protein 4 S homeolog)
